# 3-dinitrobenzene

Organism: Homo sapiens
Source: Harmonizome dataset CTD Gene-Chemical Interactions
Set type: chemical
Association: gene-chemical associations by manual literature curation
Measurement: association by literature curation

Genes (42):
- ANKRD2 (ankyrin repeat domain 2)
- BAX (BCL2 associated X, apoptosis regulator)
- CASP6 (caspase 6)
- HSPA5 (heat shock protein family A (Hsp70) member 5)
- KRT10 (keratin 10)
- TPI1 (triosephosphate isomerase 1)
- ALB (albumin)
- MAPK3 (mitogen-activated protein kinase 3)
- FARS2 (phenylalanyl-tRNA synthetase 2, mitochondrial)
- ACO2 (aconitase 2)
- VIM (vimentin)
- CDKN1A (cyclin dependent kinase inhibitor 1A)
- LRRC23 (leucine rich repeat containing 23)
- GAPDHS (glyceraldehyde-3-phosphate dehydrogenase, spermatogenic)
- PSMB2 (proteasome 20S subunit beta 2)
- PPP1CA (protein phosphatase 1 catalytic subunit alpha)
- CASP3 (caspase 3)
- CDK1 (cyclin dependent kinase 1)
- ARPC4 (actin related protein 2/3 complex subunit 4)
- MAPK1 (mitogen-activated protein kinase 1)
- FABP9 (fatty acid binding protein 9)
- NIT1 (nitrilase 1)
- FERMT1 (FERM domain containing kindlin 1)
- PIN1 (peptidylprolyl cis/trans isomerase, NIMA-interacting 1)
- HSP90B1 (heat shock protein 90 beta family member 1)
- CALR (calreticulin)
- CPS1 (carbamoyl-phosphate synthase 1)
- PDXP (pyridoxal phosphatase)
- C2 (complement C2)
- PARP1 (poly(ADP-ribose) polymerase 1)
- GJA1 (gap junction protein alpha 1)
- DLD (dihydrolipoamide dehydrogenase)
- ALDH2 (aldehyde dehydrogenase 2 family member)
- ACAA2 (acetyl-CoA acyltransferase 2)
- PDIA3 (protein disulfide isomerase family A member 3)
- PLCB4 (phospholipase C beta 4)
- P4HB (prolyl 4-hydroxylase subunit beta)
- ATP5F1B (ATP synthase F1 subunit beta)
- ABHD10 (abhydrolase domain containing 10, depalmitoylase)
- DUSP23 (dual specificity phosphatase 23)
- BCL2 (BCL2 apoptosis regulator)
- BCL2L1 (BCL2 like 1)

Link: http://ctdbase.org/detail.go?type=chem&acc=C017906
